# mmu-miR-7230-5p

Organism: Mus musculus
Source: DIANA-TarBase v9

Targets supported by HITS-CLIP (4):
Anxa7 Lyn Nom1 Smg1
